Disease: Talipes Equinovalgus
Species: Homo sapiens
Database: DisGeNET, all sources
UMLS: C0265642
Class: Congenital Abnormality

Score 0.1 to 0.3 (6):
FLNB TNNT3 GDF5 CHST3 B3GAT3 ESCO2
